Set: Mg2+
Species: Homo sapiens
Database: Harmonizome dataset Guide to Pharmacology Chemical Ligands of Receptors
Link: http://www.guidetopharmacology.org/GRAC/LigandDisplayForward?ligandId=708
Set type: ligand (chemical)
Association: receptor-ligand (chemical) associations by expert curation
Measurement: association by literature curation

Genes (20):
KCNJ4, HCN1, KCNJ14, GRIN2A, CASR, KCNJ12, TRPV5, TRPM6, KCNJ2, RYR3, TRPM7, GRIN2C, TRPV6, HCN2, RYR1, GRIN2D, TRPC5, GRIN2B, RYR2, TRPM3
